# solute:inorganic anion antiporter activity

Organism: Candida tropicalis MYA-3404
Source: Gene Ontology annotations
Aspect: molecular function
Evidence codes: IEA electronic annotation

Enables the transfer of a solute or solutes from one side of a membrane to the other according to the reaction: inorganic anion(out) + solute(in) = inorganic anion (in) + solute(out).

Genes annotated directly (1):
- CTRG_04037 (uncharacterized protein): enables, IEA

Identifier: GO:0005452
Synonyms: inorganic anion exchanger activity
Parent terms: is a antiporter activity
